# myelencephalon marginal layer

Organism: Mus musculus
Source: Alliance of Genome Resources curated wild-type expression
Aspect: anatomical structure

Genes expressed here (2):
- P2rx3 (purinergic receptor P2X, ligand-gated ion channel, 3): (TS19, immunohistochemistry) PMID:12351197
- Gap43 (growth associated protein 43): (TS19, immunohistochemistry) PMID:12106019; (TS19, RNA in situ) PMID:12106019

Identifier: EMAPA:36714
Parent terms: is a hindbrain marginal layer; part of myelencephalon lateral wall
